# Tat protein binding

Organism: Canis lupus familiaris
Source: Gene Ontology annotations
Aspect: molecular function
Evidence codes: IEA electronic annotation

Binding to Tat, a viral transactivating regulatory protein from the human immunodeficiency virus, or the equivalent protein from another virus.

Genes annotated directly (2):
- DNAJA1 (DnaJ heat shock protein family (Hsp40) member A1): enables, IEA
- SMARCB1 (SWI/SNF related, matrix associated, actin dependent regulator of chromatin, subfamily b, member 1): enables, IEA

Identifier: GO:0030957
Parent terms: is a RNA polymerase II-specific DNA-binding transcription factor binding
